Organism: Homo sapiens
Source: Probes & Drugs

Targets (8):
- TGR: biochemical pActivity 4.7
- HSD17B10 (hydroxysteroid 17-beta dehydrogenase 10): biochemical pActivity 4.85
- FFP: biochemical pActivity 4.45
- NPSR1 (neuropeptide S receptor 1): biochemical pActivity 6.9
- MAPT (microtubule associated protein tau): biochemical pActivity 4.55
- POLB (DNA polymerase beta): biochemical pActivity 4.4
- ALDH1A1 (aldehyde dehydrogenase 1 family member A1): biochemical pActivity 4.85
- HPGD (15-hydroxyprostaglandin dehydrogenase): biochemical pActivity 4.6

Compound: WAY-626856
